Organism: Homo sapiens
Source: ChEA3 tissue library, circulatory
Content: genes co-expressed with the factor in samples of this tissue

Co-expressed genes (300):
NIFKP3, RP11-213N20.1, RP11-360O19.5, RP11-191L9.5, RP11-120J4.1, RP11-57G22.1, ACER1, AC016691.2, RP11-438P9.1, RPL21P126, RPL36AP53, RPL39P, CALCB, AC093716.1, RP11-147K6.2, C2orf80, RPL41P2, RP11-389O22.5, RPL7P29, RPL23AP46, RP11-216P16.6, AC005786.3, RPL35P8, AL928654.7, AC017079.4,
PDCD5P2, RP11-34P1.4, RP11-254A17.1, RP11-764I5.1, RP11-463H24.1, CTD-2301A4.1, RP11-165H4.2, AC004824.1, AC004824.2, RP11-157L10.1, CTD-3214H19.12, RPL36AP55, RPS27P15, RP11-166B14.1, RP1-102E24.9, LYPD3, RP11-318G8.1, RPL21P13, RPL37P23, SEM1P1, RP11-496H15.2, RP1-6P5.2, RPS12P24, AL121657.4, RPL3P13,
TNFRSF4, AC007347.1, RPS29P6, AC072052.7, RPS17P8, RP3-455J7.3, RPL17P51, RPL27AP, RPS27P23, RP11-447H19.4, FAR2P3, RPL34P33, RPL34P3, AC068538.2, ZAP70, RPS20P2, RP11-124G5.1, RP11-351E7.2, CTC-550B14.1, RP11-57G10.1, RP11-501C14.9, FUT6, CARM1LP, RP1-95L4.3, AC093106.4,
RPL23AP8, RPL23AP44, RPL21P42, RP11-415I12.1, AC015977.5, C3AR1, PIWIL1, CRTAM, RP11-118F2.2, ZEB2P1, RPL34P23, AC010677.5, PSMA6P2, RP11-563H6.1, RP13-130D24.1, RP11-343B5.1, DBIP1, RP1-232L24.1, RPS3P1, HIGD1AP10, AC012671.2, RP11-366L18.1, DTHD1, FLJ42102, RP3-393E18.1,
TP53AIP1, RPL23AP27, PSTPIP1, AC073325.2, RPL31P59, RPL17P22, RP11-291H24.1, RPL34P31, RPL10AP5, RP11-360D2.2, RPL21P129, RP11-195C7.2, RP11-25I15.1, AC097713.5, RP11-734C14.2, RP11-1079K10.1, TMPRSS7, ELOBP1, MYL6P1, PIWIL3, RPL21P103, RP11-1042B17.2, RP11-510M2.7, RP11-331G2.6, RP11-344H11.5,
AC013429.5, RP11-347C18.1, RP11-20O24.1, CFHR3, RP11-851M3.1, DOK2, AC096649.1, RPL10P14, RPL32P28, CTD-2014B16.2, RPL21P23, RP4-612B18.1, AC131263.1, RP13-235E23.1, RP11-435F13.2, RP11-445N18.3, RPS27P14, COX7A2P2, RPS5P2, ELOBP2, RP11-332E4.1, AC083863.5, AC019129.1, NBPF17P, RP11-345J4.6,
RP11-466F5.6, RPS3AP42, RPL37AP8, AC079354.6, FTLP6, COXFA4P2, RP11-364M6.1, EIF4A1P13, RP11-10G12.2, AC006445.7, RP11-112N23.1, RPL23AP91, RP11-175B9.3, PA2G4P4, ARMH1, RP11-425L10.1, LIN28B, IGHVII-44-3, BEST2, RP11-321A17.3, RP11-325E5.4, GALNTL5, RP11-452K12.6, AC111155.1, RPL21P6,
RPS20P32, NPM1P33, RP11-641C17.1, SP140, RP11-631M6.2, RP11-481E4.1, RPL36AP21, RP11-10G12.1, ARPC3P5, DSG3, P2RY8, CTD-2583A14.1, RP11-104C4.6, CTB-2L9.1, SPATA31A7, RP3-423B22.5, RPL23AP83, AC005086.1, AC079767.3, RP5-1056L3.3, RP4-633I8.3, RP11-690D19.1, RP3-454G6.2, AC005262.4, RPL21P40,
CD5, RPL17P37, RP11-715I4.1, EIF5P1, ASNSP4, CBX1P2, TPSB2, GNG5P3, USP9YP3, NPM1P27, RPSAP24, CTC-463N11.1, RPL23AP12, AC004938.5, RP11-72H11.1, FGF22, RP3-399J4.2, FAM204BP, TMEM210, RP11-440E5.1, CYCSP46, RP11-79E3.1, UPK1B, LYLDT1, RP11-115D7.3,
ARHGAP9, RP11-644F5.15, RPL23AP41, TRPM6, RP11-543P15.1, RP11-25H11.1, RIPK3, CTB-47B8.1, BICDL1, RP11-666A8.11, RPL36AP10, GJB2, ARL6IP1P3, RPL34P1, HSPE1P7, CFAP52, RP1-181J22.1, RP11-402P6.3, RP11-402P6.4, EDARADD, STAT4, AB019441.29, RPSAP43, GZMK, AC098828.3,
FTH1P11, RP11-275I14.2, AC073657.1, ASIC4, RP11-486A14.1, RP11-1042B17.1, RPS27P25, RPL18P13, RP11-112N19.2, RPS20P24, AC013404.1, CYP2W1, LAMB4, ATP1B4, RP13-580B18.1, RP11-451M19.2, AC002075.4, RP1-15D7.1, ELAVL2, NBPF13P, RP11-544A12.5, CTD-2186M15.1, RP11-227H15.7, RP11-543B16.1, SAMSN1,
AF165138.7, RPL13AP7, RPL29P28, RPL37P4, RP11-436J20.1, RP11-216N21.1, RPL21P131, SAP18P2, AGBL4, TPM3P7, COX4I1P2, RP11-53I6.1, RPL37P25, AC013429.4, CTD-3193K9.1, RP11-390K5.1, RP11-434J24.2, RPL26P34, RPS7P9, TPT1P1, AC145141.1, CYCSP35, CTC-340A15.1, TTLL9, NPM1P2

Transcription factor: HNF1A (HNF1 homeobox A)
